Relations of Homo sapiens TNRC17 in curated interaction databases, through Pathway Commons

TNRC17 interacts with SKIC2 (BioGRID) [PMID 15231747].